# C12orf49

Organism: Homo sapiens
Source: miEAA, NPInter mature

microRNAs (12):
hsa-miR-10b-3p hsa-miR-1206 hsa-miR-1255a hsa-miR-1255b-5p hsa-miR-1272 hsa-miR-185-3p hsa-miR-188-3p hsa-miR-3134 hsa-miR-3166 hsa-miR-370-3p hsa-miR-4306 hsa-miR-767-3p
